GO term: glucokinase activity
Species: Mus musculus
Database: Gene Ontology annotations
Description: Catalysis of the reaction: ATP + D-glucose = ADP + D-glucose-6-phosphate.
Identifier: GO:0004340
Parent terms: is a hexokinase activity
Aspect: molecular function
Evidence codes: IBA biological aspect of ancestor; IDA direct assay; IEA electronic annotation; IMP mutant phenotype; ISO sequence orthology; ISS sequence or structural similarity; TAS traceable author statement

Genes annotated directly (5):
- Gck (glucokinase): enables, IDA (occurs in liver) PMID:10713097; TAS PMID:10823833; IDA PMID:141272; IMP PMID:22698525; 11 more
- Hk1 (hexokinase 1): enables, IDA PMID:18509164; IDA (occurs in sperm) PMID:18509164; ISS; IBA; 2 more
- Hk2 (hexokinase 2): enables, ISS; IBA; ISO; IEA
- Hk3 (hexokinase 3): enables, ISS; IBA; ISO; IEA
- Hkdc1 (hexokinase domain containing 1): enables, ISS; IBA; IEA; ISO
